odontogenesis (GO:0042476)
Danio rerio, FishEnrichr library GO Biological Process GeneRIF Predicted zscore

Set type: genes predicted for the term from their co-expression with genes already linked to it

Genes (90):
abcc6a, ajuba, alcamb, amotl2a, apela, arf1, arf5, bmp2a, bmp3, bmper, ccnd1, cdkn1ca, cdx4, cemip2, col10a1a, crabp2a, creb3l2, cyp26a1, ddx39ab, dhfr, dkc1, dld, dlx3b, dvl2, eif4ebp3l,
elavl1a, entpd5a, ephb4b, etv4, fbl, fgfr1a, foxi1, fzd7a, gar1, gpc4, hcfc1a, hdac1, her1, her7, her8a, hes6, hspb1, id1, igf2bp1, igfbp3, ihhb, ism1, lamb1a, metap2b, net1,
nipblb, nog1, pard6gb, pcna, pes1, plod1a, rac1a, rarab, rasl11b, ror2, ryk, sae1, sec31a, selenoh, sfrp1a, shhb, slc16a1b, slc43a1a, smarca4a, smo, snai1a, snu13b, sox11a, sox19a, sox3,
sp5l, sparc, ssrp1a, stm, tbx16, tbxta, tfap2c, tp53, tp63, vangl2, vox, wls, wnt5b, yap1, ybx1
